Organism: Homo sapiens
Source: Enrichr library Rummagene transcription factors
Set type: gene sets mined from supplementary tables of open-access papers
Resource: https://rummagene.com/

Genes (989):
ADD2, CD33, FKBP14, CDKN2D, SYK, CENPE, CIT, TMPRSS3, SEC16A, RNF10, PXN, PABIR3, ABITRAM, NTRK3, BOC, DYNC2H1, HNRNPUL1, MAF, CAB39L, H2AX, SLC28A3, DCBLD2, SLC38A6, AGPAT4, VTCN1,
RNASE2, FGF11, SLC22A16, UCHL5, IRF1, PTPN22, TTC39B, FRMD8P1, COPRS, GTF2IRD2B, KIF15, PTGES, SLC11A1, CDK11B, DIXDC1, EDARADD, SMARCD1, TAPBP, EIF5, DYSF, BIN1, CIZ1, CCDC169, MICAL1, PBLD,
MYCLP1, SLC4A4, ANKRD11, RABGAP1L, DTX2, TMEM164, SLMAP, KIRREL1, SATB1, SQSTM1, PMPCA, ADAM9, BDH1, MTHFS, CAMK2G, ARPC4, AHRR, NEO1, TTC3, PTPN20, ELP4, UBE2A, ZDHHC11, NRG1, GABRE,
GAPVD1, VIPAS39, TRPM7, RCBTB2, SIGIRR, MPDU1, XIRP2, DIAPH3, MIIP, NOS1AP, POLD1, SLC22A6, VLDLR, PTMA, SYNE2, TRIOBP, TMEM198, FNTB, ZNF644, RABEPK, BTG2, EDRF1, ERRFI1, RAB3IP, ANXA8L1,
SPAG9, ZNF334, CDK11A, SLC35A1, LRRC27, SCLT1, ZSCAN5C, SMIM7, NXN, WASHC3, ACSM3, C1QTNF9B, LIME1, PPIP5K2, NTM, PTPN6, MRPS11, WSB1, PYCR1, ATP11C, TRERF1, MAN1C1, DDIT3, NDRG4, NFATC1,
MAD1L1, AFMID, NIN, GMPR2, APOBEC3F, CLASP1, CALHM2, VPS13B, SLFN13, LPIN1, PSMC3IP, GYPB, RNF135, WNT7B, PLGRKT, GPD1, FOLH1B, CDCP1, SERTAD3, TCF25, BAZ2B, CD34, KCNIP2, TYMS, GATD1,
PAIP2, PTK2B, LIG1, ARID4A, RPS24, ATXN7L2, CECR2, ZNF106, NR1H3, ATAD3B, PIP4K2C, CAMK2B, BIRC2, TRMO, CAST, SSUH2, TRPM3, MCM7, FRMD8, CBS, MMAB, PTRH2, POU2F1, ZDHHC20, ATG4A,
TUBA8, PDE6D, BCL11A, MTHFD1L, SS18, HNRNPUL2, RAD54B, GTF2H2C_2, CTSW, MPDZ, PTGDS, AGGF1, REPS1, SERPINI1, OAS2, COMMD4, LRP8, ADGRD1, CCDC78, TBC1D7, GLDN, CTBP2, APOBEC3D, NIPA1, CLK2,
ZWINT, CDKL1, FAM135A, PRC1, ART3, RAD51C, MYO3B, IGF2BP3, RAD52, MAPKAP1, SMTN, KLF7, NHERF4, ZDHHC8, RALGAPA1, CNN2, WDFY4, TAL1, PCDHAC2, CDA, TOMM40L, RHOBTB1, MYO15A, EPSTI1, BANF2,
CEP55, ARL4C, APBA2, MRC2, SLC29A1, MYO6, ANK2, NDUFB4, NHSL1, PTPRO, LYPLA2, SGMS2, DPH7, ACVRL1, SLC40A1, GBP1, SLC2A9, KIF21B, ADM, FNBP1, MREG, TREM1, FARSB, SLX1B, PABIR2,
SETX, RUNX2, KCTD13, NFXL1, OAS1, CHODL, NDRG2, DTX3L, NT5E, SLC7A8, MAP3K7, STOML2, UBE3B, MVD, CXCL16, INPP5A, RWDD3, CCM2, UNC5C, ARID5A, BMP1, GTF2H2, RNF115, LARP1B, SGK3,
ZNF286B, CTSB, ERMARD, RECQL5, PKD1L2, ZNF286A, RIPK2, NF2, TPK1, MYOCD, CD320, ADGRA3, PPFIBP1, ABCD3, TUB, CCDC136, GFPT1, TSPOAP1, MSTO1, SMAP1, P4HA2, ELOVL5, RGS20, WDR81, ATAD3A,
PTTG1, AJUBA, TXNRD2, BCL6, GNG4, EVI5L, APOBEC3G, KLK9, ESS2, HSPA1A, MIEF2, HEXA, ADGRG3, KLC2, GRIP1, GPN3, ZFP36L1, EPB41, U2AF1, SYCP2L, MAJIN, WT1, INTS3, ESYT2, POLK,
GRIA3, MOV10L1, PPIL2, MTA1, GYPE, NIPSNAP2, KCNQ1, SH3PXD2A, PRSS23, ERBIN, BAIAP2, CDC45, CENPN, CTU2, ECHDC2, GRIA2, RORB, GLUD1, KIF20B, ZDHHC11B, HELLS, MAD2L1, SLFN11, DPP4, ADAMTS17,
CHIA, GLRX, NCALD, NISCH, CDCA7L, SYTL1, IL24, ZSWIM8, FYN, KCTD17, ASRGL1, SULT1C4, PHF3, MAP4, CASP1, APOBEC3B, AFAP1, LTN1, LARGE2, ZBTB20, MTUS1, SMS, CYP51A1, XBP1, ESRRB,
DLGAP5, LRRC43, PCDH11Y, PDE4B, GLRA2, RTKN, MCM4, APBB2, SLC3A2, CADM2, NUMB, BRWD3, ARHGAP6, GCNT1, TSC22D2, NDUFS7, NMNAT3, IQSEC2, PGAM5, SEPTIN8, TIPARP, LMO4, PDIA2, FBXO16, SLC23A3,
MMP19, SNTG1, CCNDBP1, SANBR, FLAD1, IL1RAP, PSMB4, TTC23, ISM2, TJP2, LUC7L, CYBC1, PROSER3, TBX3, DLG2, VPS41, PTPRS, MELTF, GOLGA4, RHBDD3, KLHL5, CD74, FBN2, MS4A7, RTN4,
TBC1D23, SKA3, MTX1, SERPING1, RELA, SKIL, KALRN, CYB561D1, MOB4, B4GALT6, TMEM53, MBNL1, CACNA1A, RADX, STAU2, ERCC2, ARHGAP25, NDEL1, RFC3, ATP6V1C2, LAS1L, CACNB4, KCNH2, SPARCL1, SETD5,
APBB3, WDR74, L3MBTL2, EDNRB, TDRKH, PIGW, TSC1, CAB39, SLC37A4, H1-8, CIP2A, TRA2B, SPATS2, OLFML3, REV3L, CLTB, NUP62, TMEM208, PEA15, PDXP, ARHGAP9, TMEM139, ST3GAL4, CENPK, LYNX1,
PDGFB, DAP3, CKAP2L, KATNAL2, PNKP, RPS14, BTK, MAP4K4, GNB3, PFKP, SUPT3H, BRCA1, TPO, BLTP1, ATP11B, GCC2, PCGF5, OTOF, CLASP2, HMGCR, BNIP2, GSTM4, PIP5K1B, KRABD5, MCF2,
PNPLA2, TMEM217B, DCUN1D3, SIGLEC6, INPP5K, SDCBP2, PLAUR, ANXA8, MLLT10, CDCA2, RAP1GAP, ADGRL3, MYO1B, RNASE3, TBX6, DCAKD, ITGAE, PIGA, STK33, ATP8B2, METRNL, ADORA3, MFSD2B, GTF2H2C, ABLIM3,
SLC19A1, SETD7, RHOT1, ROBO3, NFE2L1, SCARA5, PDGFA, MRPL19, MACF1, FCSK, BUB1B-PAK6, PDP1, CENPU, PSAT1, APOBEC3H, PRSS55, COG6, DDIAS, EIF4G1, XAF1, PIDD1, SULT1C3, SHANK2, GALNS, TMC6,
MAGIX, PAQR3, EVC, HP1BP3, ANXA3, AKR1A1, ACSL6, BMAL1, FHOD3, NUMA1, SLX1A, APP, KDELR2, SCIN, FADS2, WHRN, GTF2IRD2, SRPX, TTLL9, NR1H2, MVK, PNKD, GUCY1A2, DCAF11, DCBLD1,
SYNGR1, ABCB9, C1QTNF9, ZSCAN5DP, QKI, TRAF3IP3, ZSCAN5B, MARK1, FOLH1, ARHGEF10, STARD8, DNAAF10, WARS1, ZNF3, PFKFB3, DOCK8, GIT2, TTC14, PCDH11X, MRRF, PDIA3, RHEBL1, TGIF1, SLC47A1, SYNJ1,
PKIG, TRIM34, ASNS, ARL13B, PRR5L, TRAPPC6A, TLR4, SOD2, KLF8, PRDX2, GBP3, SERPINA9, DENND5B, SLC44A5, CLIP1, EBF1, HEPACAM2, UBXN11, SLC4A7, TNS3, TRAF3, ALKBH3, INTS6L, CHRM3, IFT52,
ISCU, PDE1B, PPP3CB, CAPN3, CYP27B1, RAB17, PSMD6, PRKRIP1, PDE9A, PDLIM5, GRIK1, STXBP5, FAM216A, SORBS2, RAB37, ZKSCAN8, ISLR, CLPB, TM7SF2, DOCK9, HMGN3, AKNA, SLITRK4, NCOA7, DOCK7,
CHRM2, TCF12, GALT, BNIP1, CCR6, KIDINS220, GYPA, IQSEC1, DLAT, STXBP6, SVEP1, SLC39A13, FLNB, SLC7A7, ENPP2, HINT2, TPM3, TRIM59, SBF1, DBI, BACH2, NMT2, TAPBPL, SLC47A2, MOSPD1,
SAMD14, MICOS13, SAMD4B, PDE4DIP, ALCAM, SRP19, PHLDB3, CTSC, POFUT3, PKMYT1, DOK3, TMEM135, PICALM, HMGB1, DDX39A, NXF2, CEP57L1, TMEM134, FGFR1OP2, NASP, NFATC2, EZR, MAPK7, DEPDC1, TCIRG1,
RFX2, KHDC4, ABI1, BCAM, KLRC2, FBXO7, PMP22, ARFIP1, KIF2A, CAP2, MCTP1, ZBTB8A, SLC46A1, FNTA, TRPM8, NRXN2, SMAD9, TPX2, NDST2, SEMA3D, P2RX7, PPP3CA, SPTAN1, APOL1, MLKL,
ATAD3C, TNS4, TMEM217, OSBPL9, ARFGAP2, GRB10, KIF2C, SEC31A, TBC1D14, KDELR3, APOL2, DTL, NCBP3, BPTF, IL36B, B3GALNT2, ZBTB44, DEUP1, PLK3, MYL6, MRPL30, SLC35D4, TMEM168, ZC2HC1B, H2BC5,
ZFYVE9, CTNNA1, MAST4, NOL8, DEPDC5, FGFR2, BRME1, ARHGAP17, DCAF6, NRCAM, PAPOLG, NAA38, IRF8, ITM2C, PYROXD2, AKIP1, QPCT, CERK, IL2RG, RASGRF1, HYCC1, GHRHR, CAPN9, FBXL4, MMD2,
TMEM255A, RESP18, COMT, PARP9, GOLGA2, SIGLEC16, SGK1, DUSP6, POMGNT1, CLK4, EIF2B4, SIGLEC11, CAPRIN2, GBP2, PKN1, EIF2AK2, AFDN, NFYA, NF1, EED, EHBP1, PPFIA4, SERPINA1, ANTXR1, SIGLEC10,
CELF2, PRMT2, NDC1, SPESP1, FCAMR, POLB, PLXND1, HMBS, DNM1L, GRN, KNL1, CDON, IPCEF1, C8orf44-SGK3, KCNG1, FADS3, UBE2C, TMEM45B, CD59, RHBDF2, MYCL, PALLD, ARHGAP11A, AKAP13, DISC1,
MMS19, CYRIB, UBXN4, GPT2, CHURC1-FNTB, STAT1, CA3, CLRN1, MYO5A, TMEM87A, MYRF, PLA2R1, ADD3, ACSS2, DCLRE1C, ABCD4, PRLR, FN1, PTPN14, INVS, MEI1, ZFP64, KLK5, KCNIP1, SOS1,
PHYKPL, SEMA4F, KHK, ANKRD13A, BMF, JMJD1C, CXADR, MPRIP, NDUFA5, LRRFIP2, NUF2, BCAS1, ODF2L, PSTPIP1, OSBPL1A, STXBP1, CNNM3, SLC35H1, GINS2, YBEY, BTBD3, ZNF827, GPD2, NUPR1, SMIM14,
GPR161, SETDB2, BPIFA3, ZCWPW1, PTTG3P, WLS, DSC2, RASSF2, SLC31A1, RPRD1A, RGS3, BCAT1, ITGAM, NEBL, NOCT, PLEKHG3, FAM111A, RUSF1, CCDC88A, ANXA1, SAMD4A, HERPUD2, COQ8A, LPAR2, LYNX1-SLURP2,
RBBP6, MYO9B, EML5, NXF2B, CD209, TUBA1A, SGIP1, CACNG5, CHTOP, KCNH5, ACOX1, PPM1K, ZFAND6, VWA5A, KLHL7, ALDH3B1, TM6SF1, CD164, PHGDH, HLA-DOA, TAMALIN, SLC16A7, PPFIA2, HDAC10, NEDD4L,
STT3B, JAKMIP2, SAMM50, THTPA, MTERF1, SLC12A8, APOC1, PHKB, RAP1GDS1, EFHB, DOCK10, MCM5, SLC22A17, GABRG2, KIF13A, LEF1, GGT7, DTNA, PIAS3, TMEM52B, SLC37A2, NLRP12, PCBP4, ITIH4, SYP,
LAMTOR1, CCNJL, CCND3, DMD, TGFBI, ZSCAN5A, SMG7, FHL1, PACRGL, ZNF436, NECTIN3, PAK6, PTTG2, TM4SF1, SPRTN, TSTD1, STRA6, MFF, GLUD2, FAM217B, SH3BP5, SH3TC1, CSF1, GTSE1, TIAM2,
PIF1, PNPLA6, MDK, WDFY3, EPB41L3, RPS9, SLC6A6, MCF2L, KLRC4, ZCCHC8, FCGRT, RXFP1, SLC75A1, DDX3Y

Gene set: PMC4821877-ncomms10846-s9.xlsx-THP1 Splice events-Gene GLI2
Study: PMC4821877
